GO term: histone H3T3 kinase activity
Species: Homo sapiens
Database: Gene Ontology annotations
Description: Catalysis of the reaction: histone H3-threonine (position 3) + ATP = histone H3-phosphothreonine (position 3) + ADP. This reaction is the addition of a phosphate group to the threonine residue at position 3 of histone H3.
Identifier: GO:0072354
Synonyms: histone H3-T3 kinase activity; histone kinase activity (H3-T3 specific); histone threonine kinase activity (H3-T3 specific); histone-threonine kinase activity (H3-T3 specific)
Parent terms: is a protein serine/threonine kinase activity; is a histone H3 kinase activity
Aspect: molecular function
Evidence codes: IBA biological aspect of ancestor; IDA direct assay; IMP mutant phenotype

Genes annotated directly (2):
- HASPIN (histone H3 associated protein kinase): enables, IMP PMID:15681610; IBA
- VRK1 (VRK serine/threonine kinase 1): enables, IDA PMID:22194607; IDA PMID:31527692
